GO term: luminal surveillance complex
Species: Homo sapiens
Database: Gene Ontology annotations
Description: A multiprotein complex that recognizes ERAD-luminal misfolded substrates and brings them to the ubiquitination/extraction machinery. In yeast, this complex consists of Yos9p, Kar2p and Hrd3p proteins.
Identifier: GO:0034099
Parent terms: is a endoplasmic reticulum protein-containing complex; part of endoplasmic reticulum lumen
Aspect: cellular component
Evidence codes: IPI physical interaction

Genes annotated directly (3):
- SEL1L (SEL1L adaptor subunit of SYVN1 ubiquitin ligase): part of, IPI PMID:40593878
- SYVN1 (synoviolin 1): part of, IPI PMID:40593878
- ERLEC1 (endoplasmic reticulum lectin 1): part of, IPI PMID:40593878
